Organism: Xenopus laevis
Source: Alliance of Genome Resources disease annotations
Evidence codes: IEA electronic annotation

Associated genes (2):
- tbxas1.L (thromboxane A synthase 1 L homeolog): implicated via orthology, IEA based on TBXAS1 (Hsa)
- tbxas1.S (thromboxane A synthase 1 S homeolog): implicated via orthology, IEA based on TBXAS1 (Hsa)

Disease: Ghosal hematodiaphyseal syndrome
A syndrome characterized by increased bone density with predominant diaphyseal involvement and aregenerative corticosteroid-sensitive anemia that has material basis in homozygous or compound heterozygous mutation in TBXAS1 on chromosome 7q34.
Identifier: DOID:0112251
Synonyms: diaphyseal dysplasia-anemia syndrome; GHDD; Ghosal Hematodiaphyseal Dysplasia; Ghosal Syndrome; TBXAS1-RELATED CONDITION
Parent terms: is a autosomal recessive disease; is a syndrome; is a osteochondrodysplasia; is a Refractory Anemia
